PMC3049118__F6
Homo sapiens, Harmonizome dataset PFOCR Pathway Figure Associations 2024

Cardiovascular disease genes increase in the spleen of CVB3 infected males at 12 h pi (Pathway Figure Optical Character Recognition, )

Study: PMC3049118
Link: https://pfocr.wikipathways.org/figures/PMC3049118__F6.html
Set type: pathway
Association: protein-pathway associations extracted from figures in published literature
Measurement: association by literature curation

Genes (12):
BAG2, CA1, CA3, CCR4, CXCL12, FRZB, HPR, LPL, MAP2K3, NCKAP1, PLA2G12A, TCF7
